# Drug Dependence

Organism: Homo sapiens
Source: Enrichr library DisGeNET
Set type: genes associated with a disease
Resource: https://www.disgenet.org

Genes (174):
ABCC4, ABLIM1, ADARB2, ADH1B, ADH4, AFF3, AGBL4, AKAP7, ANKK1, ANO4, APPL2, ARG1, ATP1B1, AVP, BCAR3, BDNF, BPIFA2, BRAF, C19orf18, C5orf63, CADPS2, CARTPT, CCDC91, CD274, CDCP1,
CDH13, CDK5, CERS6, CFTR, CHCHD3, CHD1L, CHRM2, CHRNA2, CHRNA5, CNR1, COLEC12, CREB1, CSMD1, CSMD3, CSRNP3, CSRP3, CTNNA3, CXCL14, CYP2D6, DDX1, DNAH8, DOCK1, DRD1, DRD2, DRD3,
DSCAM, EGFR, EHHADH, EIPR1, EPHB2, ETV6, FAAH, FAM184A, FAM184B, FARP1, FHIT, FHOD3, FKBP15, FRMD4A, GABRA2, GAL, GBA3, GCG, GDNF, GRIA4, GRIK2, GRIN2A, GRIN2B, GRM3, GRM5,
GRM7, HEXIM1, HOMER1, HSPA12A, HTN1, HTR1B, HTR2C, HTR3B, HYCC1, INSR, KAT2B, KCNN1, KLF12, LDLRAD3, LIMCH1, LRMDA, MACROD2, MAOA, MAP2K7, MAPK1, MDH2, MET, MKNK1, MMP9, MPC1,
MPP7, MSRA, MYO5C, MYO6, NCAM1, NCK2, NFASC, NME7, NPTX2, NPY, NRCAM, NRXN3, OPRD1, OPRK1, OPRL1, OPRM1, OR2AG1, OR51E1, PACS1, PARVA, PATJ, PBX1, PCDH15, PDE1C, PDYN,
PER2, PIWIL1, PKNOX2, PLA2R1, PMAIP1, PNOC, POLR1D, POMC, PPP1R1B, PRKCE, PRKCH, PRPF4, PTPRB, QSOX1, RAD51B, RASGRF2, RET, RHBDD3, RTL6, SAMD4A, SEMA6D, SLC10A2, SLC18A2, SLC1A2, SLC22A3,
SLC2A13, SLC45A2, SLC6A3, SLC6A4, SLK, SNCA, SPMIP5, SYNE1, TENM2, THSD4, TIAM2, TINAGL1, TMPRSS7, TTC12, TTC21B, VIS1, WDR11, XKR4, XPO6, XYLT1, ZNF366, ZNF385D, ZNF606, ZNF804A
